Organism: Homo sapiens
Source: Harmonizome dataset HPO Gene-Disease Associations
Set type: phenotype
Association: gene-phenotype associations by mapping disease genes to disease phenotypes
Measurement: association by data aggregation

Genes (30):
BHLHA9 CPT2 MED12 CHD7 PIGN PIGA FGF10 PIGL SEMA3E ARVCF GP1BB TBX1 HSPG2 GNAI3 FGFR2 NAA10 TFAP2A PLCB4 SLC6A8 HIRA AMER1 SALL1 EFTUD2 NFIX SLC26A2
COMT FGFR3 ACTB UFD1 KANSL1

Set: abnormally folded helix
Link: http://compbio.charite.de/hpoweb/showterm?id=HP:0008544
